# SPEN (spen family transcriptional repressor)

Organism: Homo sapiens
Source: ChEA3, GTEx co-expression library
Content: the 300 genes whose expression follows the factor's most closely across GTEx samples

Co-expressed genes (300):
KMT2A, CREBBP, MED13L, KMT2E, SHPRH, NIPBL, ARID1B, ASH1L, KMT2C, SETD2, ZNF791, TAF1, PHIP, PHF2, MRPL28, ATF7, DHX38, BDP1, INO80D, PHC3, UHRF2, SIN3A, ATP5MF, LSM4, EP300,
ZNF343, KANSL1L, NDUFA2, TXNL4A, DIDO1, MAML1, NAA38, CINP, CRTC3, KMT2D, SETD5, CHD6, PCF11, BPTF, ZNF34, ZKSCAN8, UBL5, FNBP4, RALGAPA1, VGLL4, CREBZF, CALCOCO1, SKI, LAMTOR2, MED23,
CAPN7, PRP4K, ZNF12, FOXJ2, MRPS11, CPSF6, EPC2, LRCH1, SRRM1, LUC7L2, TULP3, RBM25, ZNF136, TRIM33, CNOT2, KANSL1, GHITM, EMSY, BCLAF1, ATP5MJ, INO80, MIEN1, KDM3B, UROS, PUM1,
YTHDC1, NFAT5, SMAD4, SUN1, NEDD8, ANKRD12, ATP5F1E, UQCR10, THUMPD2, LATS1, SRSF11, TRMT44, CDK13, BICRAL, BABAM1, PIAS3, RBM33, SCAF8, DENND4C, AFF4, PRRC2C, ARID4B, TRAPPC1, ATP6V1D, NUP160,
ACOT8, ANAPC11, COMMD9, IGF1R, GON4L, CEP95, ANKHD1, EP400, BIRC6, ZFC3H1, SMARCC2, NDUFB6, FBXL3, TAF10, TENT4A, CTDSPL2, BTAF1, VPS13B, FBXO42, ACOT13, CHD8, NDUFA3, FIBP, CHD9, ATG2B,
PTRHD1, ZBTB16, DICER1, CMC2, NDUFB5, SUN2, JAG1, RPRD2, ZFHX3, COX4I1, SMG1, NDUFA8, MRPL16, JMJD1C, ZNF384, LSM14A, ZNF250, EVC2, WDR19, POU2F1, PDZD11, ADAMTS9-AS2, NDUFA13, TXN2, ATXN1L,
YTHDC2, DOP1A, MRPL57, YIF1B, MIB1, MRPL27, RNPC3, FOXN3, ARNT, PHF3, CHD2, BOD1L1, ISCA2, DNAJC30, RNF217, ETFB, AP2S1, MRPL12, DENND6A, MPC2, PAN3, SON, PAWR, APOO, RSF1,
USP34, TAS2R5, DESI1, LAMTOR1, TOB2, RIF1, RAD54L2, KLF9, ARID1A, LAMA5, ATP5MG, REV1, SENP7, PLCG1, SSBP3-AS1, VPS13D, CASP12, ZNF662, DNPH1, TNKS2, KIAA1328, NDUFS3, LAMTOR5, ZNF347, PRR12,
NDUFS8, ANKRD36, BCL9L, STAG1, MPI, BCOR, TSTD2, LENG8-AS1, METTL16, MICOS13, PAXBP1, FTX, NSD3, U2SURP, CCM2, SETBP1, ATRX, AHDC1, EXOSC10, MTR, GADD45GIP1, INPP5B, CCDC167, ELP6, UQCR11,
NOTCH3, ATP5MK, BLOC1S1, GTF3C6, NGDN, COX6B1, HIGD2A, PCDHB18P, RICTOR, ZNF354B, SMURF1, ELOB, CHCHD1, ATP6V1F, CTNNB1, FUBP1, COX5B, BRD4, ZBED5, ZBTB8A, SMC5, TRIM4, ANTKMT, AEBP2, ANKRD36B,
NKTR, MGA, MCTS1, ZNF532, MIDEAS, EPC1, UQCRQ, MAP2K2, NFS1, TTC21B, TRUB2, TNRC18, NCOR1, PTPN21, DVL2, PEX1, ATP8B2, SDHC, HMOX2, FOXO3, UQCC2, MRPL51, MTX2, WDR33, TTC1,
NDUFB8, COX6C, ZNF439, UBE2Q2P1, GPATCH8, TASP1, BTBD7, GLUD1P3, WAC, ERCC6L2, LAGE3, LRIG3, FOXJ3, NDUFAF8, NDUFB3, ZSCAN25, AFF1, MCM3AP, AP5S1, POLR2E, ZCCHC8, ZNF333, PPP4R3A, YAP1, LRIG2
